# spinocerebellar ataxia 13

Organism: Rattus norvegicus
Source: Rat Genome Database disease ontology annotations
Evidence codes: ISO sequence orthology

An autosomal dominant cerebellar ataxia that is characterized by developmental delay, ataxia, myoclinic jerks, dysarthria, dysphagia and seizure, and has material basis in mutation in the KCNC3 gene.

Genes annotated directly (1):
- Kcnc3 (potassium voltage-gated channel subfamily C member 3): ISO from CTD; ISO from OMIM; ISO from ClinVar PMID:16501573

Identifier: DOID:0050963
Synonyms: autosomal dominant cerebellar ataxia with mental retardation; KCNC3-related condition; SCA13; spinocerebellar ataxia type 13
Parent terms: is a autosomal dominant cerebellar ataxia
